GO term: placenta blood vessel development
Species: Rattus norvegicus
Database: Gene Ontology annotations
Description: The process whose specific outcome is the progression of a blood vessel of the placenta over time, from its formation to the mature structure.
Identifier: GO:0060674
Parent terms: is a blood vessel development; part of placenta development
Child terms with annotated genes: labyrinthine layer blood vessel development (26)
Aspect: biological process
Evidence codes: IEA electronic annotation; ISO sequence orthology; ISS sequence or structural similarity

Genes annotated directly (2):
- Apela (apelin receptor early endogenous ligand): involved in, ISS; IEA
- Pkd1 (polycystin 1, transient receptor potential channel interacting): involved in, IEA; ISO

Genes annotated directly: acts upstream of or within, ISO (11):
Wdr83 Rbm15 Socs3 Vash2 Nr2f2 Spint1 Notch2 Fosl1 Arid1a Vash1 Map2k1

Further genes annotated to more specific terms (24):
- Akt1 (AKT serine/threonine kinase 1)
- Asz1 (ankyrin repeat, SAM and basic leucine zipper domain containing 1)
- Ccn1 (cellular communication network factor 1)
- Fbxw8 (F-box and WD repeat domain containing 8)
- Fzd5 (frizzled class receptor 5)
- Ggnbp2 (gametogenetin binding protein 2)
- Hes1 (hes family bHLH transcription factor 1)
- Hey1 (hes-related family bHLH transcription factor with YRPW motif 1)
- Hey2 (hes-related family bHLH transcription factor with YRPW motif 2)
- Hs6st1 (heparan sulfate 6-O-sulfotransferase 1)
- Junb (JunB proto-oncogene, AP-1 transcription factor subunit)
- Llgl2 (LLGL scribble cell polarity complex component 2)
- Mapk1 (mitogen activated protein kinase 1)
- Ncoa6 (nuclear receptor coactivator 6)
- Nfe2 (nuclear factor, erythroid 2)
- Nsdhl (NAD(P) dependent 3-beta-hydroxysteroid dehydrogenase NSDHL)
- Ovol2 (ovo-like zinc finger 2)
- Plcd1 (phospholipase C, delta 1)
- Plcd3 (phospholipase C, delta 3)
- Plg (plasminogen)
- Rbpj (recombination signal binding protein for immunoglobulin kappa J region)
- Syde1 (synapse defective Rho GTPase activating protein 1)
- Tmed2 (transmembrane p24 trafficking protein 2)
- Wnt2 (Wnt family member 2)
